# mitotic DNA replication preinitiation complex assembly

Organism: Homo sapiens
Source: Gene Ontology annotations
Aspect: biological process
Evidence codes: IBA biological aspect of ancestor

Any DNA replication preinitiation complex assembly that is involved in mitotic cell cycle.

Genes annotated directly (1):
- CDC45 (cell division cycle 45): involved in, IBA

Identifier: GO:1902977
Synonyms: DNA replication preinitiation complex formation involved in mitotic cell cycle; pre-IC complex assembly involved in mitotic cell cycle
Parent terms: is a DNA replication preinitiation complex assembly; is a mitotic cell cycle process; part of mitotic DNA replication
